HOXA1 (homeobox A1)
Homo sapiens, GTRD 20.06

Method: at least one ChIP-seq meta-cluster of the factor in the promoter, -1000 to +100 bp from the transcription start site

Bound genes (1323):
LRRC23, SLF1, MIR5687, TK2, ING1, BDP1, AC005280.1, EIF2S2, RXRB, ENSG00000212127, EDEM2, KATNBL1, BTBD19, ANKRD26, ADNP, ENSG00000261886, ING4, ALDH3A1, MIF, DNAJB11, ASCC1, AIMP2, ADSL, HAX1, TSEN2,
TAF13, CENPQ, WARS2-AS1, DNAH2, ALG10, GLOD4, QTRT2, TTC1, COX17, MIR4320, NBAS, VCF1, MAP4, CBX1, STXBP3, ENSG00000231154, SDHA, ZNF497, ENSG00000244619, CWC25, SEC61A1, SYAP1, CCDC86, REEP4, RNF38,
GZF1, AC133552.5, ZFYVE26, RPS15A, NAT10, PGS1, STEAP2, RUVBL2, SPG11, AL008635.1, AKTIP, ENSG00000235645, CAPZA2, GPATCH8, ZNF302, PRORSD1P, CKLF, ENSG00000257921, ZNF426-DT, YTHDF3, ATP9B, SLC52A3, ATAD3A, RSU1, ENSG00000251209,
MRPL24, ST20-MTHFS, METTL25B, SELENOI, NDUFC2-KCTD14, RNF141, TNFAIP1, ENSG00000252211, EEF1A1P23, CCDC191, METTL25, AC022509.3, PRR4, SLC39A7, NFIA-AS1, RPL5, RPN1, MTNAP1, ZNF200, ENSG00000268230, RPL21, SPOUT1, NUP153, METTL26, HSD17B1-AS1,
AHI1, CD72, EEF1A1, CKS1B, ANKS1A, AC026191.1, NOB1, ESF1, DYNC2I1, DMXL2, C1orf21, XAB2, NBPF3, ZNF324, GFM1, AC025262.1, LINC01431, NUBPL, POLG, RAB1B, CISD1, DERL2, CHMP4B, RN7SL181P, TLDC2,
THUMPD1, EXOSC9, ENSG00000249898, CPSF4, DENND6B, AC125494.1, AP001363.2, MMADHC-DT, LRRC57, CFDP1, PSMB9, AIRIM, RPS6, TUBB, ZDHHC6, DUS2, ACP1, LTN1, YWHAQ, TBCCD1, DCAF1, CATIP-AS1, ADAT1, KIF3A, MOCS2-DT,
NARS1, TRPT1, ZAR1L, TMEM216, EWSAT1, SPATS2, CTNNBL1, ID2-AS1, FBXL9P, PIGG, ENSG00000169093, NOL10, TMEM230, LRRC1, AP5Z1, METTL4, ZCCHC9, MLH3, LOC105370532, CDK11B, WDR89, HYCC1, RAB11A, SRGAP3, LINC02366,
RBM6, PROSER3, MAGOH-DT, HPS5, NXT1, ACP6, RANGAP1, PPIL4, TM4SF1, ENSG00000267059, COA3, CCDC15, FADD, MAGOH, VTI1A, ZNF589, ADAP1, PSME3, CCNH, PARP2, ARL6IP6, SMG9, ENSG00000275294, ALKBH2, ZNF79,
METTL14, DMAP1, RANBP3, MMUT, PICK1, SPATA2, MRPL38, S100A16, F2RL1, NR4A1, CDC73, ZNF106, PLEKHA8P1, SHC1, ENSG00000255234, SMG8, IST1, ALG10B, PARP12, ROPN1L, PLEKHJ1, PIGB, RANBP3-DT, FIGNL1, GPALPP1,
SRSF5, HEMK2, UQCR11, PPAN, SLC25A37, RNU7-27P, ZNF614, BECN1, FASTKD4, AP1M1, PPP4R3B, HOMER1, PTPRO, ZNF580, DSE, ASAH2B, HP1BP3, RTCA, ENSG00000223473, WHR1, MTMR11, IFT27, ZFAND2A, KIF9, MIR5087,
TMEM14A, IFT20, TMEM39A, ENSG00000271714, PATL1, CLRN3, RBBP5, ENSG00000224647, PIGF, KIAA0319L, FAF1, LNPEP, NSUN4, ZMPSTE24, TDG, CCT4, HEXIM2, MAIP1, SIRT6, EIF1AY, OPA1, CENPO, MIR4512, PCNX3, PSTK,
AL162171.1, ENSG00000262633, CD55, RC3H1, SNAPC5, PIGO, PET100, LINC03014, CEMP1, RPL28, AHI1-DT, RNF213-AS1, SLC11A2, TAF11, ERI2, HDAC6, MRPL32, EEF1AKMT1, NDUFV1-DT, BCKDHB, DDX6, CNTD1, SERINC1, SNX8, KLHL28,
ENPP3, CATSPERD, PRH1, PHLDA1, ST7L, ZNF217, ENSG00000224616, YJU2B, AC083880.1, MATCAP2, CEP44, NTAN1, DNAJB12, RPA2, ENSG00000240050, PRKG2-AS1, NDUFAF7, SPRY1, CACTIN, MAN2A1, CIDECP1, FAAP100, SKIC8, ENSG00000227959, HSPE1-MOB4,
FAU, HUWE1, RPSA, PSMF1, UTP25, DHX29, ENSG00000261071, PUS1, IK, VRK2, RPS3, EMG1-1, LINC01623, CASP9, RESF1, NKAPP1, DTX3L, VPS18, C10orf88B, TMEM208, BOD1, CCT7, ETF1, PTCD1, NGDN,
E2F6, PCCB, SNX1, ERCC3, FRS2, LGALSL, COPS8-DT, GPKOW, TP53BP1, MRPL36, STAT4-AS1, AL049780.2, ZSCAN5A, AC025766.1, TARS2, YIPF5, MEAK7, GTF2H3, FBXO8, DHDDS, DRC3, IKBIP, ENSG00000254929, NOL7, SMG5,
PHF12, NOP56, RPS18, ENDOV, TMEM143, UGP2, FNIP1, AL034428.1, ENSG00000276089, UQCC4, C1orf226, BCL2L2, CDK8, ECSIT, GPRC5C, C10orf88, ENSG00000245958, CCDC90B, GGCX, NAGA, CCT2, ENSG00000230658, POLG-DT, LDHA, SMPD4,
LOC107984643, SLC38A2, ENSG00000280367, SPAST, AREL1, NOP9, LOC100289230, ERCC2, ANKRD17, PSMA2, HDGF, AC009961.1, LARP1, MED18, RAD18, AC015871.4, SLC25A16, DZANK1, PYCR2, CDK5RAP1, GBF1, ENSG00000275198, MAP3K13, ENSG00000228274, KDM4B,
TMEM115, TOM1L2, SPSB3, PRPF40A, CCND2, SETDB1, NSMCE3, RPS29, CENPH, SMARCA4, SLC39A1, NUP42, GUCD1, AP002433.1, STAT1, SAAL1, ARMC5, NUBP2, TCAIM, MVK, SF3B5, KRABD2, FBXW9, PDCD2L, MOCS2,
LOC101927702, CEP57L1, ZFAND2A-DT, CHORDC1, PCBP1, RAPGEF6, ENSG00000236021, KLC4, ALDH18A1, CHMP7, AC007250.1, PSMB7, ADGRF3, ZNF426, ENSG00000279584, ISY1, PANK2, TXLNG, ENSG00000259060, NPRL3, HIRIP3, RPS6KB2, IFNAR1, TMEM11, ENSG00000279114,
GNAI3, TM9SF4, PIMREG, PNISR, CDCA8, BET1, ZNF692-DT, NAGK, ENSG00000269054, RMDN3, ATP13A4, ENSG00000246889, PHF20L1, ENSA, BRMS1, TAF12, FTSJ3, CHLSN, SLC26A2, CXXC1, CARS2, IFT122, DENR, ENSG00000259943, SLC9A6,
ATG101, TTC14, SLC25A44, ZNF692, MTREX, RPS28, ZNF184, PTPN11, C1orf74, TCF25, DDX55, NUFIP1, DXO, STK32C, FUZ, NSA2, LINC03011, NMT1, TMEM198B, FANCD2, UQCRC1, MTG2, SKIC2, EIF3F, POP4,
NEAT1, ABHD16A, TXLNA, ENSG00000268400, SRD5A1, ENSG00000260778, PINX1, MOK, SSB, ENSG00000249085, TUBGCP6, SDCBP2, CFAP206, CCDC59, UBXN4, ENSG00000258999, PCBP1-AS1, SNHG10, PUM3, SEPTIN7P2, PPM1A, CDK2AP2, ZNF337-AS1, HARS2, TSR1,
MFN2, REXO5, ZSCAN32, HAUS2, HSPA13, ENSG00000256646, LINC00857, SAFB, SAMD4B, GATC, CYSRT1, ZNF133, FLOT1, RANBP1, CCDC163, SNAP23, DYM, TSLIG2, CERS5, TMEM170A, ALAD, ENSG00000239969, TSN, ATG5, DRC10,
DCUN1D4, SNORD15A, HMBOX1, TRIAP1, SEPTIN2, STK40, NKTR, XPNPEP3, MORN4, ATP6V0E1, ANO6, EEF1AKMT3, POM121, TTC13, SNORD46, CCDC150, MORF4L2, CTDP1, TMEM79, ENSG00000255992, CENPW, MMADHC, MIR3913-1, ZNF425, CAPZA1,
CFAP410, XPC, GTF2E1, ENSG00000270673, LINC00513, TIMM10B, TMUB1, PMS2, HARS1, FHL1P1, POGLUT1, GTF2H1, VCPKMT, LIPT2-AS1, THUMPD3, INTS9, MTHFSD, NDUFA12, TNFSF10, PFAS, SF3A2, ADRM1, ZNRD2, MICAL3, SEC24D,
PARS2, ENSG00000280440, ENSG00000247324, SFSWAP, COPA, ENSG00000263917, SLC25A3, THAP7, ADAMTS7P4, DCDC1, ENSG00000228293, FAM151B-DT, CTTN, HAUS5-DT, DYNLT4, ZNF805, IARS1, ENSG00000224043, BNIP2, PRKAR1A, CCDC127, ZFAND3-DT, NACA, CRIPT, NUP155,
ARV1, ENSG00000200084, TOM1, THAP7-AS1, ENSG00000119812, MRPS9, TBCB, MKS1, GCC1, MIR4258, HSD17B4, BOLA1, MRFAP1L2, FANCL, H1-9P, SIX5, SPTLC1, MRPS21, CCDC174, ENSG00000203441, AC134349.1, MROH7-TTC4, EHHADH, DST, C4orf36,
RPS8, ACOX3, RAD23A, H2AZ2-DT, TRMT2A, SH3YL1, IQCN, MED4, UBAP1, ENSG00000277653, MAN1B1, ENSG00000261717, TOGARAM1, LRRC40, AC012313.9, MIR3912, RALBP1, RABGAP1L, MAP3K11, SEC62, MRPL2, CDKN2C, ZFAND3, NRDC, ACAT2,
ZNF444, COX19, ENSG00000261832, APAF1, ISY1-RAB43, MAN2C1, ENSG00000272556, ENSG00000253695, FAM13A, NDUFC2, ZNF3, ENSG00000272273, CFAP68, MCRIP2, CREB3L4, UBN2, RFX2, LONP1, SRA1, ANAPC16, SAC3D1, G3BP2, FCSK, MYPOP, WARS2,
ITPA, HSPB6, ACLY, XRCC1, NIPA1, SAP18, ENSG00000257839, FO704657.1, MIR4453HG, ENSG00000257155, ACSL1, SRSF11, RLIG1, PIGO-AS1, LRRC27, MRPL19, EIF3B, EIF2B1, STAT3, SPATA7, MRM3, TMEM52, IRAK1BP1, OXNAD1, LATS1,
NDUFAF5, ZSCAN5A-AS1, C1D, SYT8, ILF2, MTG1, PARP9, NXF1, CDCA2, MGST2, MIR4727, NDC80, SAP30BP, MIR5091, DPH3, TRMT61B, GTF2IP12, AC007881.3, ENSG00000227775, ENSG00000105793, RAD23B, MRPL45, GSK3B, ZNF584, CEBPZ,
PDSS2, VAPA, NCDN, WDR74, PPAN-P2RY11, HDLBP, PTPN21, TRAF4, GPATCH4, MIS18A, C12orf76, CD320, SNRPB2, HMGCR, TM9SF2, WDR5B, FZD1, TMEM106B, GORASP2, PRKRIP1, PRCC, METTL1, SEC23B, DLEU2, AC090607.5,
IFT172, EIF3M, ENSG00000167774, UXT, ENSG00000254762, GNS, AFF1, ENSG00000226580, SFN, AIMP1, AC010761.2, RNPS1, MARCHF3, EFNA1, ENO1, HSPD1, CANX, SYNGR4, PAIP1, WSB2, VPS52, DAB1, OTUD6B, ENSG00000164053, SPINT1-AS1,
PHB2, FDXR, SRSF9, TBL3, KCNK5, AC114271.1, CKMT2-AS1, MZT2B, MAP3K5, VPS51, RABL3, SNORD55, FBXO38, CHCHD3, RECQL5, UQCC6, CIC, NPDC1, ESPL1, CENPT, ACTR8, RFT1, TM4SF4, UBE2I, CALU,
USP48, SPEF1, TMED10, DNAJC14, SHPRH, RNU6-92P, ENSG00000252850, ENSG00000277602, COQ6, METTL14-DT, PSMD8, GFM2, TRIB1, ENSG00000272645, THRAP3, KHSRP, TNPO2, CHD1, NFKBIB, CCT6B, ENSG00000196605, BOD1L1, ZNF721, GAK, HNRNPL,
LINC02482, CCDC12, KITLG, CACUL1, IDH3B, SRRM5, AC135178.4, GPRC5D-AS1, ENSG00000279329, TDP2, PSMC5, POLR2I, NPM1, FDXACB1, COMMD1, MMACHC, GINS1, AC022201.2, ANKRD24, ENSG00000224505, TTLL5, EXD1, PDE4D, OTUD6B-AS1, MCM6,
SRP68, ENSG00000227702, ACTR2, COX20, RNVU1-21, UTP15, RAB14, CTTNBP2NL, CPAP, ZNF317, LSM5, SECISBP2, DCTPP1, PEX12, KIF2A, TUBGCP3, AL592166.1, RBM25, AL662844.4, FAM24B, RPL13P5, PACRGL, SUPT3H, CLDN12, PNLIPRP1,
LINC02920, CNOT1, AC104187.1, SNF8, ZNF341-AS1, PIGBOS1, CIAO2A, WDR37, EMC3, FAM228B, NAE1, NUDT22, CCNT2, CDON, MET, ARL6, PDCD6IP, AC012358.3, TRIM47, PIPOX, ANLN, EMC7, USP38, AP3D1, ARL1,
PGBD4, MRTFA, TLL2, VPS35L, NDUFA7, SLC27A5, B3GALNT2, PCLAF, FLAD1, CFAP69, NDUFV1, PRPF6, MTFR2, RPL24, KCTD16, GSK3B-DT, HAUS5, TYK2, CEP20, ENSG00000283590, MEST, NUP214, RNF186-AS1, IPO11, FBXL18,
ATG4B, NDOR1, ASXL1, ENSG00000255254, THEM4, TM4SF1-AS1, RHOA, ENSG00000223478, LINC01347, AC017104.3, CLP1, GOLGA1, RPPH1, TMEM11-DT, SLC25A53, SEMA4B, LOC124900339, VTI1B, RPS6KB1, MRPL49, ARAP1, PPP2R5B, ATG14, IFT70A, ZNF830,
ENSG00000282836, BCL2L2-PABPN1, MSRB1, NDUFS3, SNX10-AS1, NAPB, KLHL7, LRRC59, MAGOHB, STYK1, TMEM126A, SLC38A2-AS1, TBC1D19, IFRD1, DHRS1, ENSG00000273345, UBE2C, FAM220A, RHBDD1, FAM222B, MED27, ENSG00000280187, AC009097.4, APTX, TRIP4,
FXR2, SNRPD3, CCNT1, TTC14-DT, AC006238.1, RALGAPA2, UBE4A, UPP1, KIFBP, ENSG00000273217, XPO1, AL451042.1, AC134772.1, MBD4, COQ4, KBTBD4, MED23, ENSG00000277599, ENSG00000268061, MAPKAP1, AC068473.5, IRAG1-AS1, PABPN1, ZNF174, AGPAT5,
ERG28, SLC4A1AP, TRUB2, ENSG00000266036, PIH1D1, NEDD4L, MYO15B, FLJ30679, AL031665.2, THAP11, ENSG00000278144, STARD10, TAP1, DCAKD, KPTN, NEK9, KLHL18, H4C1, ENSG00000229539, NKIRAS1, MTIF2, UBE2D3, ZNHIT6, EMC4, ENSG00000278050,
HIGD2B, PTRHD1, FAF2, ARFIP2, ZNF23, ADPGK, CDK11A, TPCN1, LAMTOR5-AS1, PROCR, ABHD10, GOSR2, PRMT3, SESN1, SLC35A1, PHB1, RN7SL1, UBE2B, ASNSD1, EID2B, CDC7, TRAPPC14, ZNF821, LTO1, REXO4,
UQCRC2, LMNB1, POLD3, SIRT2, CYP4F12, RAB27A, GAS2L3, AP005432.2, SRI, USP20, DNAH6, CCDC7, ERLIN2, AP1G1, SH3RF2, ENSG00000260774, AL139099.4, MAN1B1-DT, ENSG00000282827, FCF1, TMEM131, SNORA21, ACOT13, SOD2, VAMP8,
SEPTIN7P13, RBM42, C9orf78, BLOC1S4, GPAM, ISG20L2, TBCK, SNORD84, TTC16, TRMT10C, RAVER1, RPS6KA1, ACAT1, KCTD9, PDCD7, ATG16L1, SLC25A48, ANKRD17-DT, ABCF2, DDX39B-AS1, NEURL4, CLN3, TNPO1, STEEP1, ENSG00000271002,
LTV1, CKLF-CMTM1, GLRX5, NRIP1, ITSN1, RAB5IF, DMRT2, ADGRE5, IRGQ, IFRD2, TIPARP, N4BP2L2, TOP1, DIAPH1, RBM12, ANKRA2, TFIP11-DT, LMNB1-DT, ZC3H15, MAP2K3, KLHDC4, AL137856.1, AC116351.2, HSPE1, SUPT7L,
SLPI, HCG27, TMEM214, CDKL3, CARD8, TIMM44, RRS1-DT, COPS8, FBXW7, PTRH1, POLR3F, SRSF6, PKIB, EHD1, DAP3, RAB11FIP3, CMTR1, GPN2, ENSG00000230337, ENSG00000180385, COP1, ID2, PPP1R12B, STEAP2-AS1, RNASE11,
ZNF14, TOMM22, NDUFA2, SCO2, RPL15, EPS8, CAAP1, LINC03015, MALSU1, OMA1, MIS12, NCSTN, NELFE, WDR35-DT, AC011445.2, RNF216, MYO10, BBS4, CDKN2D, WDR75, TMEM175, PRKCI, TEDC1, LUC7L2, WASF2,
MRPS17, PABIR3, AC024651.2, ZNF169, RABGAP1L-DT, AL592295.4, PKNOX1, AL691403.2, CCAR2, WDR5B-DT, PATL1-DT, SEC11C, ALDH3A2, WDR18, PURA, RPL23AP79, RPL23, SUPT16H, MRPS34, RN7SL832P, LINC00886, ATP5MG, DSTYK, CHP1, ZNF581,
ENSG00000247199, LAMTOR5, ADHFE1, TUBD1, CDK13, ENSG00000229388, MROH7, CCNI, GPR107, NSUN2, PDXDC1, IGSF9, SCFD1, KNL1, GUSBP11, TRAM1, CRYZL1, GYS1, SLCO4A1, ST13, LGR5, TMEM222, WDR35, INO80E, TFIP11,
ENSG00000269646, NFX1, LOC124900193, ZDHHC12, DUT, SCAF1, ENSG00000246560, KCTD2, ENSG00000250600, ENSG00000271849, MIRLET7IHG, ENSG00000260404, FBXO4, AP000347.2, CPNE1, DNAJC16, COX7C, TMEM203, AC022509.4, DNAJC24, SAFB2, ERCC8, ENSG00000278952, ZNF576, TYW5,
EMG1, ENSG00000280265, BRCA2, YY1AP1, RSBN1, KIAA0825, MRPS27, RRP15, ZNHIT2, SPINT1, SGSM2, RPL13, RLF, HS3ST3B1, TSPYL1, THAP4, ABCG2, METTL3, ZNF26, DDX39B, LACTB2-AS1, GTF2IRD1P1, ALDH1A2
